Organism: Homo sapiens
Source: Harmonizome dataset HMDB Metabolites of Enzymes
Set type: metabolite
Association: protein-metabolite associations by manual literature curation
Measurement: association by literature curation

Genes (34):
CPT2, PNLIPRP2, LIPG, APOA4, MGLL, CPT1A, CETP, LPL, MOGAT3, APOA5, PNLIPRP1, MOGAT2, MOGAT1, MTTP, SLC27A1, CPT1B, P4HB, PNLIP, LIPF, LIPE, LIPA, DGAT2, LIPC, PNPLA4, CD36,
APOE, DGAT1, CES1, APOA1, CEL, APOB, PNPLA3, APOC3, PLB1

Gene set: TG(22:2(13Z,16Z)/18:2(9Z,12Z)/22:2(13Z,16Z))
Link: http://www.hmdb.ca/metabolites/HMDB54491
